# autosomal recessive osteopetrosis 1

Organism: Xenopus tropicalis
Source: Alliance of Genome Resources disease annotations
Evidence codes: IEA electronic annotation

An osteopetrosis characterized by autosomal recessive inheritance that has material basis in homozygous or compound heterozygous mutation in the TCIRG1 gene on chromosome 11q13.2.

Associated genes (4):
- atp6v0a2 (ATPase H+ transporting V0 subunit a2): implicated via orthology, IEA based on VPH1 (Sce)
- atp6v0a1 (ATPase, H+ transporting, lysosomal V0 subunit a1): implicated via orthology, IEA based on VPH1 (Sce)
- atp6v0a4 (ATPase H+ transporting V0 subunit a4): implicated via orthology, IEA based on VPH1 (Sce)
- tcirg1 (T cell immune regulator 1, ATPase H+ transporting V0 subunit a3): implicated via orthology, IEA based on TCIRG1 (Hsa), Tcirg1 (Mmu), VPH1 (Sce)

Identifier: DOID:0110942
Synonyms: Albers-Schonberg Disease, Autosomal Recessive; infantile malignant osteopetrosis 1; Marble Bones, Autosomal Recessive; OPTB1; TCIRG1-RELATED CONDITION; TCIRG1-RELATED DISORDERS
Parent terms: is a autosomal recessive disease; is a osteopetrosis
